Organism: Gallus gallus
Source: Gene Ontology annotations
Aspect: biological process
Evidence codes: IEA electronic annotation

Genes annotated directly (1):
- A0A8V0ZVA9: involved in, IEA

GO term: negative regulation of respiratory burst involved in inflammatory response
Any process that decreases the rate, frequency or extent of a phase of elevated metabolic activity, during which oxygen consumption increases made as a defense response ; this leads to the production, by an NADH dependent system, of hydrogen peroxide (H2O2), superoxide anions and hydroxyl radicals.
Identifier: GO:0060266
Parent terms: is a negative regulation of immune effector process; is a negative regulation of innate immune response; is a negative regulation of inflammatory response; is a negative regulation of multicellular organismal process; is a regulation of respiratory burst involved in inflammatory response; is a negative regulation of respiratory burst; is a regulation of cell development
Regulates: negatively regulates respiratory burst involved in inflammatory response
